Laminopathies
Rattus norvegicus, Rat Genome Database disease ontology annotations

Genetic diseases caused by mutations of the lamin A/C gene (LMNA): dystrophies of skeletal and/or cardiac muscles, and partial lipodystrophies.

Identifier: DOID:9006138
Synonyms: laminopathy
Parent terms: is a genetic disease
Child terms with annotated genes: restrictive dermopathy (4); familial partial lipodystrophy type 2 (1); Charcot-Marie-Tooth disease type 2B1 (1); dilated cardiomyopathy 1A (27); congenital muscular dystrophy due to LMNA mutation (1); dilated cardiomyopathy-hypergonadotropic hypogonadism syndrome (1); progeria (17); Heart-Hand Syndrome, Slovenian Type (1); Autosomal Emery-Dreifuss Muscular Dystrophy (3)
Evidence codes: ISO sequence orthology

Genes annotated directly (1):
- Lmna (lamin A/C): ISO from ClinVar PMID:10739764

Further genes annotated to more specific terms (46):
- Actn2 (actinin alpha 2)
- Ank3 (ankyrin 3)
- Asic2 (acid sensing ion channel subunit 2)
- Bag3 (BAG cochaperone 3)
- Banf1 (barrier to autointegration nuclear assembly factor 1)
- Dmd (dystrophin)
- Dot1l (DOT1 like histone lysine methyltransferase)
- Dsc2 (desmocollin 2)
- Dsg2 (desmoglein 2)
- Dsp (desmoplakin)
- Eef1e1 (eukaryotic translation elongation factor 1 epsilon 1)
- Emd (emerin)
- Flnc (filamin C)
- Fst (follistatin)
- Gh1 (growth hormone 1)
- Igf1 (insulin-like growth factor 1)
- Lpl (lipoprotein lipase)
- Mtx2 (metaxin 2)
- Mybpc3 (myosin binding protein C3)
- Myh6 (myosin heavy chain 6)
- Myh7 (myosin heavy chain 7)
- Mypn (myopalladin)
- Nexn (nexilin (F actin binding protein))
- Nfatc2 (nuclear factor of activated T-cells 2)
- Pdgfrb (platelet derived growth factor receptor beta)
- Pold1 (DNA polymerase delta 1, catalytic subunit)
- Polr3a (RNA polymerase III subunit A)
- Pycr1 (pyrroline-5-carboxylate reductase 1)
- Rapgef5 (Rap guanine nucleotide exchange factor 5)
- Rbm20 (RNA binding motif protein 20)
- Scn5a (sodium voltage-gated channel alpha subunit 5)
- Sema3e (semaphorin 3E)
- Sirt6 (sirtuin 6)
- Slc25a24 (solute carrier family 25 member 24)
- Slc27a4 (solute carrier family 27 member 4)
- Sprtn (SprT-like N-terminal domain)
- Sun1 (Sad1 and UNC84 domain containing 1)
- Syne1 (spectrin repeat containing nuclear envelope protein 1)
- Syne2 (spectrin repeat containing nuclear envelope protein 2)
- Tafazzin (tafazzin, phospholipid-lysophospholipid transacylase)
- Tmem43 (transmembrane protein 43)
- Tmpo (thymopoietin)
- Ttn (titin)
- Unc45b (unc-45 myosin chaperone B)
- Vcpip1 (valosin containing protein interacting protein 1)
- Zmpste24 (zinc metallopeptidase STE24)
